Gene class: Phenylketonuria
Species: Homo sapiens
Database: Human Protein Atlas

Genes (4):
QDPR, PAH, GCH1, PTS
